RNVU1-19 (Homo sapiens): relations recorded in curated interaction databases

RNVU1-19 interacts with TRIM25 (BioGRID) [PMID 29117863].